# Insulin

Organism: Homo sapiens
Source: Enrichr library PhenGenI Association 2021
Set type: genes mapped to variants associated with a trait
Resource: https://www.ncbi.nlm.nih.gov/gap/phegeni

Genes (480):
RPL18AP17, KRT18P36, P2RY2, SUPT20HL1, PRRC1, PSME2P2, EMCN, HSPA9P2, LINC00485, MIR592, RPS27P21, TCF7L2, LINC03041, SLTM, VGLL4, MTND4P3, RBM19, RPL5P15, RAC1P1, LZTS1, GALNT2, SNRPCP19, HGF, SULF1, SUPT3H,
PCBD1, SPATA41, DMD, KRT42P, CYYR1-AS1, LINC00558, CADM1, RRAGB, NAP1L4P3, PCSK1, CHST3, TBC1D7, TMEM154, PTPRD, KRT8P32, RPL5P20, RALGPS2, RAC1P5, MBOAT1, PEPD, ASB7, CFAP53P1, ZFHX3, SNX19, LZTS1-AS1,
CDK15, MIR548AE1, NLGN4X, LOC647323, LINC01108, HSPD1P15, SLC30A8, MIR1273D, TCP1P2, ZNF286B, FAM43A, LINC00635, ATP2A2, NIBAN1, LINC01182, C6orf118, RPL24P9, ACTR3P1, RNA5SP32, PDK1P1, CRACR2A, HNRNPA1P4, GNA15, LIN7B, RPS14P6,
C10orf90, MYT1L-AS1, AKR1B10P2, SERPING1, MIR3920, MTX2, RPS26P2, SLC29A3, MTL3P, CTXN3, TRPS1, HMMR, OSBPL9P3, CCK, SAXO6, MINDY2, TENT5C, PPARG, RPL6P1, RPL17P37, QKI, GAPDHP71, MADD, MIR4428, TAMM41,
ATP2A3, APOOP5, CDKAL1, ISCA1P1, MAPK1IP1L, PSMC6P2, MRPS22, GAPDHP36, JKAMPP1, PDGFC, MECOM, CDH13, SLC4A1APP1, MIR125B2, NXPH1, DCC, CCBE1, GLRX3, ATP5MC2P1, GDAP2, LINC00052, KIF26B, PLCXD3, BUD13, FAM163B,
GLB1L3, MIR548F1, RIMKLBP2, PRKN, MAP2, GRM8, FZD7, RPL15P22, LYRM9, FOXQ1, CD83, CFAP20DC-AS1, COX6C, PRKG1, HPGD, AGPS, LINC00670, LINC00417, LRFN5, PARP11, RPS29P28, RPS17P2, LOC642696, TMEM26, HSPA8P2,
CYP2U1, ANGPTL1, PGAM1P1, ACOX1, GCKR, COBLL1, WLS, MIR5702, TBX3, CHRM3, ZC3H11B, HMGB1P26, SPTLC3, ATP8A2, LOC729224, NPY, FHIT, WWOX, LOC157273, ACBD6, AVPR1A, CHCHD4P2, LINC01242, LINC01194, SYN3,
SGSM2, HMMR-AS1, VN1R23P, CCNG1, KCNH8, CSMD1, HTR1A, DPY19L2, ARHGEF7, ZP4, LINC03147, RNU1-11P, GTSCR1, SASH1, FGGY, PTCHD3, AIG1, RPL21P50, NLK, ST8SIA6-AS1, NXPE2, FLVCR1, RAD23BP1, PANK1, HPRT1P2,
AFF1, NXT1, CCNH, PRICKLE1, RNU7-38P, CYCS, KIRREL1, CDH23, UBE2Q2P10, LRRTM4, NRG1-IT1, RPS6KA1, SH3RF1, IKZF1, PTPRM, LINC01584, PFKP, CFI, PITRM1, GPATCH11P1, TMEM161B, ME3, RPL18P7, NCF4, PITRM1-AS1,
NSG2, LINC00305, SUPT20HL2, PI15, ELAC2, FIBIN, DOCK1, SCN9A, C1orf198, SNX7, ZNF646P1, LINC01249, NRG3, RPL7AP57, RPL35AP15, LINC00845, MIR378C, RBM24, AGBL1-AS1, LOC101927854, IFNGR1, CNTN1, TNFSF13B, CACNA2D1, CDH7,
BLTP3A, RUNX2, THRB, THBS2, RNA5SP478, RALYL, MRPS36P1, EIPR1, MIR1246, IGF1, RNA5SP374, KIAA2012, LINC00469, LOC100996351, ADAM10, RPL21P61, MTRNR2L5, RPL29P30, KLF8, MN1, RPS23P5, TECRP2, LOC101927216, BCAT1, RPL36P14,
HERPUD2, MSMO1, FNDC3A, DNAJC15, SORCS2, GNAL, PELI2, ARAP1, CNBD1, PRLHR, SNX24, DAB2, RNA5SP79, TWIST1, HHLA2, OR10G3, TRRAP, C2CD4B, PALLD, ACTBL2, OLIG3, CBLN2, TOPAZ1, TRK-TTT1-1, MRPS21P2,
TNRC6B, AKAP6, FDX1, SP3P, SLC10A6, MTNR1B, WBP2P1, TCAIM, ALK, MARCKSP1, CFAP100, GNG5P5, MRPS36P5, OR51N1P, CAPZB, NYAP2, LOC100506368, F9, PDZRN3, LOC284930, SLC5A12, ULK4, SNX29, KALRN, LOC100134391,
RAB3C, LOC101929085, LINC00423, FYN, LINC00992, ZNF804B, LINC00867, ASS1P12, KCNK3, MIR3197, VRK2, CRISPLD1, CCDC88C, HS3ST3A1, FZD4, MIR744, NEK4P1, ZNF444P1, PSME2P1, CLSTN2, PHGDH, STAG3L4, LINC01248, RPL7AP56, ASTN2,
EPHB2, TAFA2, ANGPTL5, PLEKHB1, WIPF1, TPMTP2, LINC00707, UBA52P7, XXYLT1, APBB2, SLC22A16, MIR4276, GNG12-AS1, RPL37P3, GPA33, KRT71, AKAP8P1, LINC02027, PTPRO, PRPF38AP2, C5orf67, KIF1B, STAT4, ADAMTSL3, ZNF800,
SCAI, RPL17P45, GAR1, EIF1, MRPL57P6, RNF217, SFMBT2, PTPRG-AS1, HCFC2P1, NR4A2, KC6, ITPR2, LRP1B, MRPS35P1, LRRC4C, LINC01250, LOC101929457, CSF2RB, CACYBPP2, RPA2P2, RPL18P8, ZNF787, RPL15P15, RPL21P14, UBXN11,
ZZEF1, HOMER3, LARP6, LOC728755, SCP2D1, DAOA-AS1, LOC101928627, GDPD4, ZNF697, CDH2, GNPATP, NPM1P47, NT5DC1, TTC14, SPAG16, PTPN12, CA8, SMOC2, SMIM2-AS1, ITGBL1, RPL9P20, NTM, GRID1, IFNLR1, ITPR1,
COL10A1, MTND5P30, CDH18, IKZF2, PHTF2, KLHL27, TRAF3IP2, SGCG, TAF11, LINC00323, SLC22A23, LINC01216, HUS1B, LINC00290, PRIMA1, UNC5B, BNC2, MICU3, OR52Y1P, PDE4D, NRG1, SLC24A3, DBH, LOC101929710, SYN2,
YIF1A, TMEM215, ANK1, ARIH2P1, RPL19P11, PTTG1, TFDP1P1, LOC101927640, RPL7P45, FAM181A-AS1, FBXO33, RPS7P13, MIR138-1, RPL38, FAT3, UBA52P6, NACC2, ZNF407, RNA5SP228, SLC43A3, ME2P1, SPTB, LOC101928600, LINC00520, LOC90768,
GRHL3, ZNF965P, DMRTA1, LGALS3, FBXO10
